# NONMMUG017812

Organism: Mus musculus
Source: miEAA, NPInter mature

microRNAs (3):
mmu-miR-329-3p, mmu-miR-362-5p, mmu-miR-377-3p
